Organism: Homo sapiens
Source: Enrichr library Rummagene signatures
Set type: gene sets mined from supplementary tables of open-access papers
Resource: https://rummagene.com/

Labelled up (47):
PPP1CB, THOC3, GEMIN2, GSPT2, PRMT5, PNN, CYFIP2, POP1, EIF3H, PPP2R2B, PABPC3, EIF4A1, EIF3D, HSPA9, SKIC2, ACIN1, SMG5, CPSF3, EIF1, RAE1, PABPC1, XPO5, PAN3, EIF4B, PPP2R3C,
NXF1, ELAC2, PNPT1, CNOT10, DCP1B, CPSF7, ALYREF, NCBP2L, XRN1, HSPD1, ENO1, CASC3, SEH1L, EIF1AX, DDX6, EIF5, CPSF2, NCBP2, EIF2B4, EIF1AY, CNOT7, BCL2L2

Gene list: PMC5987482-12864 2018 4810 MOESM6 ESM.xlsx-NonRisk Up Down-Unnamed 9
Study: PMC5987482
